Relations of Homo sapiens ACAT2 in curated interaction databases, through Pathway Commons

ACAT2 interacts with ACAT1 (IntAct/BioGRID) [PMID 26186194, 28514442]; AHCY (BioGRID) [PMID 22863883]; AKT1 (BioGRID) [PMID 25640309]; ALDH9A1 (BioGRID) [PMID 22863883]; ATG5 (IntAct) [PMID 17353931]; BAG3 (BioGRID) [PMID 23824909]; BAP1 (BioGRID) [PMID 35446349]; CCNA1 (IntAct) [PMID 17353931]; CDX2 (HPRD) [PMID 12518221]; CSNK2A1 (HPRD) [PMID 16331323]; CTBP2 (BioGRID) [PMID 30585266]; E2F1 (IntAct) [PMID 34591642]; EIF1B (IntAct) [PMID 17353931]; FH (BioGRID) [PMID 22863883]; FTSJ1 (IntAct) [PMID 17353931]; GNAS (IntAct) [PMID 17353931]; HADH (BioGRID) [PMID 26344197]; HEXA (BioGRID) [PMID 22863883]; HLA-B (IntAct) [PMID 17353931]; HMGB3 (BioGRID) [PMID 22863883]; HSPE1 (BioGRID) [PMID 26344197]; KDM6B (BioGRID) [PMID 30224337]; KYNU (BioGRID) [PMID 35831314]; LNX1 (IntAct/BioGRID) [PMID 25416956, 31515488]; LRRK2 (BioGRID) [PMID 31046837].
ACAT2 interacts with MAPT (IntAct) [PMID 35063084]; MCC (IntAct) [PMID 17353931]; MED20 (IntAct/BioGRID) [PMID 25281560]; MLST8 (IntAct/BioGRID) [PMID 26186194, 28514442]; MOV10 (BioGRID) [PMID 22658674]; MYC (BioGRID) [PMID 29467282]; NTRK1 (BioGRID) [PMID 25921289]; OLA1 (BioGRID) [PMID 22863883]; OTUB1 (IntAct) [PMID 26752685]; PABPC1 (BioGRID) [PMID 26344197]; PAPSS1 (BioGRID) [PMID 22863883]; PCBP1 (BioGRID) [PMID 26344197]; PCBP2 (BioGRID) [PMID 26344197]; PFDN4 (BioGRID) [PMID 26344197]; PIR (BioGRID) [PMID 26344197]; PJA2 (BioGRID) [PMID 35918402]; PKM (BioGRID) [PMID 22863883]; PPP4R3A (BioGRID) [PMID 26344197]; PRKAB1 (IntAct) [PMID 17353931]; PRKN (BioGRID) [PMID 35256949]; PRRC1 (BioGRID) [PMID 26344197]; PSAT1 (BioGRID) [PMID 22939629]; RIGI (BioGRID) [PMID 32513696]; SOX2 (BioGRID) [PMID 34732716]; SPAG7 (BioGRID) [PMID 35831314].
ACAT2 interacts with SPR (BioGRID) [PMID 26344197]; SSU72 (BioGRID) [PMID 22939629]; TERF1 (IntAct/BioGRID) [PMID 21044950]; TEX101 (IntAct/BioGRID) [PMID 30097533]; TKFC (BioGRID) [PMID 22939629]; TNIK (IntAct) [PMID 17353931]; TRAF3 (BioGRID) [PMID 34745083]; TRAF6 (IntAct) [PMID 17353931]; TRAPPC8 (BioGRID) [PMID 26186194]; TRIM67 (BioGRID) [PMID 36215168]; TTC39C (BioGRID) [PMID 22939629]; TUBB3 (BioGRID) [PMID 22863883]; UBA3 (BioGRID) [PMID 22863883]; UBE2L3 (BioGRID) [PMID 26344197]; UBXN1 (BioGRID) [PMID 26344197]; VASP (BioGRID) [PMID 22939629]; VDAC1 (IntAct) [PMID 17353931]; WWOX (IntAct/BioGRID) [PMID 32296183]; YWHAE (BioGRID) [PMID 26344197]; ZNF76 (IntAct/BioGRID) [PMID 32296183]; ZRANB1 (BioGRID) [PMID 35944360].